Relations of Homo sapiens LGALS9 in MSigDB transcription factor motif sets, through Pathway Commons

LGALS9 has its expression controlled by IRF1; NF1.